Organism: Homo sapiens
Source: Enrichr library DepMap CRISPR GeneDependency CellLines 2023
Set type: genes whose CRISPR knockout reduces the fitness of a cancer cell line
Resource: https://depmap.org/

Genes (389):
WDR44, PLIN4, KIAA1143, DAXX, HSPA14, C9orf78, BTAF1, FANCG, WDR48, PCNP, CUL2, ZFP36L1, RPL41, PRCC, MXRA7, CD2BP2, HNRNPR, BRK1, ILK, PARP1, GMNN, ZMYND8, YME1L1, CENPO, ZNF98,
UBE2T, SLC2A1, HMGN1, TEDC2, SUPT3H, KRTAP17-1, UBB, AGAP2, ASNS, COG4, MSL3, DCP2, ENO1, ADAM11, TIPARP, KNTC1, FAM193B, KIF2C, LIN37, RFC1, LMNA, SHOC2, LENG8, PARN, MDM4,
ARPC2, PDPR, MCMBP, EDC4, SPTSSA, CTDNEP1, CNN2, NONO, TSC22D2, RPP25L, RAB6A, PSMG1, DUXA, SREK1, FAM50A, ALG10B, FANCD2, TUBE1, UBA6, BRCA2, HNRNPA2B1, PPM1G, ZFAND3, NASP, C3orf38,
KRTAP10-9, CAMLG, ZNRD2, SCNM1, DNAJC21, POT1, KHDRBS1, AKIRIN1, VPS52, FKBPL, FAAP24, DAZAP1, SEPSECS, FAAP100, MZT2A, TSLIG2, NAF1, RCE1, INTS13, SLMAP, PDS5B, CNOT9, CCDC74B, PIK3R4, KMT5B,
PHF12, RPS27L, ANKRD65, RAB35, MT2A, CAND1, OTUD5, WDR73, FOSL1, DSCC1, KRTAP10-1, CEND1, TADA2A, MBTD1, DIDO1, OLFML3, GCN1, PCNX3, PDCL, UBE2S, NME2, ARIH2, LRRC37B, VEZT, KRAS,
SMIM3, TMSB10, ATXN7L3, RHOA, VCPIP1, ZFR, CDK6, PINX1, DYNC1LI2, LENG1, BAZ1A, NUP58, ARHGAP29, ZNF587, PRB2, POLR1G, POC1A, DNAJA1, TSLIG3B, CDK5, SHLD2, PDCL3, SOCS5, RBIS, TSR3,
WDR26, RTRAF, SGO2, GTF2H5, CEP85, GATAD1, HRAS, APEX2, CNOT7, ERCC6L, FANCI, MDM2, CDC25A, GOLGA8R, ZC3H10, BAZ1B, MED10, COMMD3, NUP35, EHMT2, LEO1, EPOP, GPI, PALB2, CACYBP,
STARD7, YAP1, RNF7, ITGAV, VCL, CTNNB1, VPS16, CYB5R4, ATRX, PUM1, MAPRE1, UBE2Z, MEMO1, ICE2, RRP36, FANCM, TOX4, METTL1, UBE2H, TEDC1, ARHGEF7, NDE1, ZNF236, CSDE1, CCM2,
RBM12, SCAF1, HAPSTR1, LIG1, RNF168, NSMCE2, SLC39A10, ATMIN, TLN1, BAP1, PDCD6, DENND10, PKN2, PTK2, TRIP13, HMGXB3, RTTN, ADRM1, BRCA1, ZFAND5, DLG5, TRIM61, DDA1, SSBP3, USP1,
CENPP, SLC25A28, BLTP2, ABHD17A, ARMC5, FBLIM1, CCDC43, POLE3, COG2, ANAPC13, TUBD1, USP17L13, SAMD4B, REV3L, SLC6A8, INTS14, EEF1AKMT3, KRTAP5-3, COXFA4, POLE4, UBE2O, PUM3, QRICH1, TCERG1, KIF18B,
BET1, NDUFA13, RFWD3, HEATR3, AIDA, GNL1, HSF1, ZFC3H1, CRYGD, DRAP1, PBX2, UNC45A, CDC25B, COIL, CNOT2, WBP4, XRCC2, PTTG1, SINHCAF, FANCA, IFNA21, TAF1D, ELOA, KRT33A, CHTF8,
FANCE, MSL1, CEPT1, ANKRD49, CCNI, SLX4, CA5A, ANKRD17, JUN, CEP120, SEPTIN2, CCDC137, TIAL1, RNASEH2A, EIF4H, PRDM10, OR2L5, ZC3H3, PABIR1, TXNDC17, TXNRD1, FAAP20, CTBP2, PRRC2A, IPO4,
EAF1, HK2, TRMT61A, ITGA5, BRAP, TEN1, OR1D5, PPM1D, HUS1, E2F3, RRAGC, FANCC, LSM12, TAF4, NCKAP1, RANBP3, CDC50A, SCG5, RAD51B, ENPP7, SAP130, C1D, CXXC1, PNKP, TRMT6,
MIX23, THAP12, MRE11, TNPO1, ZW10, G6PD, ZNF24, HSP90AB1, ZWILCH, GNB1, DNAJC2, PLG, CIRSR, SERF2, OR1E2, DMAC1, UBE2F, MCTS1, UBIAD1, BRAT1, DNAAF5, GON4L, SAFB, C17orf58, SSX1,
LSM14A, RNASEH2C, INS, WWTR1, ITGB5, CDS2, OTUB1, CENPF, FERMT2, ZNF593, BRI3, NSUN5, ZMIZ1, FAF1, DDX31, OGA, PSTK, H3-3B, WDR89, VPS54, APOC1, SRRM2, RAF1, PSME3, ESCO2,
FANCF, FANCL, MED19, UBE2Q1, KRTAP5-1, METTL15, PHF23, ARHGAP1, H2BC26, LRRC37A3, PDCD5, ZNF622, SSX5, BRIP1

Set: RPE1-ss48
